Phenotype: abnormal neuron number
Species: Mus musculus
Database: Mouse Genome Informatics, Mammalian Phenotype annotations of single-gene genotypes
Description: anomaly in the number of the cells of the nervous system that receive, conduct, and transmit impulses
Identifier: MP:0008946
Parent terms: is a abnormal neuron morphology
Child terms with annotated genes: abnormal neuronal precursor cell number (54); increased neuron number (74); decreased neuron number (385)
Further genes annotated only to more specific terms: 465

Genes whose perturbation gives this phenotype (2):
- Spock3 (sparc/osteonectin, cwcv and kazal-like domains proteoglycan 3): Spock3<Tg(lacZ)78-8Tyama>/Spock3<Tg(lacZ)78-8Tyama> PMID:25138526
- Gigyf2 (GRB10 interacting GYF protein 2): Gigyf2<Gt(XH076)Byg>/Gigyf2<+> PMID:19744960
